Set: NOTCH3
Species: Homo sapiens
Database: Harmonizome dataset Pathway Commons Protein-Protein Interactions
Description: notch 3. This gene encodes the third discovered human homologue of the Drosophilia melanogaster type I membrane protein notch. In Drosophilia, notch interaction with its cell-bound ligands (delta, serrate) establishes an intercellular signalling pathway that plays a key role in neural development. Homologues of the notch-ligands have also been identified in human, but precise interactions between these ligands and the human notch homologues remains to be determined. Mutations in NOTCH3 have been identified as the underlying cause of cerebral autosomal dominant arteriopathy with subcortical infarcts and leukoencephalopathy (CADASIL). [provided by RefSeq, Jul 2008] (NCBI Entrez Gene Database, 4854)
Link: http://www.ncbi.nlm.nih.gov/gene/4854
Set type: interacting protein
Association: protein-protein associations from low-throughput or high-throughput protein-protein interaction data
Measurement: association by data aggregation

Genes (171):
ZBED4 AFG3L2 ENOX2 IMMT STRAP ADGRF5 AKAP8 SMPD4 ZC3H11A IMPA1 KRT1 ANKRD28 XRCC6 TRIM23 NCK1 RHOT1 FURIN ST3GAL6 SCD POFUT1 LMNA PSENEN NAT10 RFC1 NCOR2
ALB L3MBTL3 GSK3B ZNF148 CTNNB1 ATP2A1 ATP1A1 ADAM17 KRT14 TNXB ALPI CSNK2B PCLO CPT1A JAG2 CHUK FBXW7 LBR NCSTN INTS3 PRKDC POGLUT1 HADHA INTS5 EEF1A1
NUCLEOLIN E2F3 TFRC PSEN1 SLC25A6 HSPA5 NUMB SLC2A1 SLC25A10 MFNG SEL1L LRP1 NOTCH1 MATR3 SHOC2 PTCRA EGFL7 DHCR7 ITGB1 NUP93 HSPA6 RBSN GTPBP2 KRT9 GPD2
LFNG RPS27L FBLN1 RAB6A MYBBP1A PSEN2 CEBPZ MYO1C DDX41 ATP2A2 CIRSR SMARCA1 WRN CCDC9 PGAP1 AGPAT5 NOLC1 INTS6 SLC25A5 ABL1 SNW1 NDUFS1 ST3GAL4 MYO6 STT3A
CTNNA1 MSH6 DOCK8 NPLOC4 DHX33 APH1B TCERG1 SLC25A3 TMEM33 MYO1B UBA52 UBC HSPA9 TRRAP NOC2L GPAM DHX9 DLL1 PSMA1 ADAM10 SFMBT1 B4GALT1 TCF7L2 LRPPRC NUP205
HNRNPU AHCTF1 SLC25A4 DDB1 ATAD3A NCAPG MAML1 RB1 POLG DDX21 ATP2A3 ST3GAL3 MAML3 RBPJ KDM1A RPS3 KAT2B NUP98 RAB13 NUMA1 SP1 SEC61A1 ZNF300 HELLS TRIM28
ACADS TECR CBL EFTUD2 JAG1 KAT2A APH1A PARP1 XRCC5 PMM1 SLC27A4 MSH2 HLTF RHOT2 SUN2 RFNG SLC16A3 CLASP1 TMED2 MAML2 RBPJL
